microRNA set: Crohn Colitis
Species: Homo sapiens
Database: miEAA, HMDD precursor

microRNAs (2):
- hsa-mir-598
- hsa-mir-642a
